Organism: Homo sapiens
Source: Harmonizome dataset GWASdb SNP-Disease Associations (part 1 of 2)
Set type: disease
Association: gene-disease associations by manual GWAS curation
Measurement: genetic association by data aggregation from genome-wide association and other genetic association studies

Genes (3404):
FUT6, FUT2, APOE, ABO, FGFR2, CHRNA3, XKR6, TERT, FUT3, HYKK, ARID5B, ADH1B, IRF4, TOMM40, LPA, SHBG, CLPTM1L, KITLG, RPL22L1, HLA-DQA1, IKZF1, FAM3B, ST6GAL1, FTO, ALDH2,
LNPEP, IPO8, GPX2, MC1R, CHRNA5, CHRNB4, RASIP1, TSBP1, LDLR, MCM8, RYR2, PTPRD, RAI1, IREB2, AFP, SLCO1B1, HLA-DPA1, CACNA2D3, CSMD1, DNAH11, SMAD7, ICAM1, DAB1, GPATCH4, ADH7,
HLA-DPB1, PLCE1, HELQ, TNPO3, TP63, CHST11, ABCC4, SMC1B, TMEM150B, JAK2, SMG7, MAGI1, CDH13, MSMB, PPIP5K1, SNAPC4, KCTD10, CNTNAP2, DBP, FUT2BP, RBFOX1, HNF1B, ELMO1, CDK10, TUBB4B,
CDKN2B-AS1, BAK1, PTPRJ, NEDD4L, NRG3, SRGAP1, ITPR2, TGM5, GLIS3, MED4, GOLGB1, FUT1, TYR, ITGA6, ENTPD3, PCDH9, BTNL2, TMEM132D, CACNA1C, PRKN, ASTN2, DLG2, KLK3, TRAPPC9, ATXN1,
RIMBP2, MCM2, ZNF365, PSMA4, MALRD1, RPL18, RBMS3, ERC2, ACOXL, DCC, HLA-DQB2, SULT2B1, CASC15, CADM1, CNTN5, SLC24A3, SOX5, PCDH15, FOXP1, EGFR, FRMD4A, FHIT, ABI3BP, APP, ANKS1B,
SP140, MSH5, ADAMTS7, PRKG1, GRIK1, SPRED2, WWOX, COL13A1, ST8SIA6, KIF16B, CTIF, CLPB, B3GNT3, ESRRG, CADPS, LRP1B, TP53, PRRC2A, ERBB4, GEN1, NDUFA13, AOX2P, PEX6, FARP1, AIG1,
THADA, DOCK1, KIAA1217, GNB1L, HERC2, SHLD1, BMPR1B, NTM, SLF2, PRR16, NKAIN3, C2, CEBPE, SCUBE1, FAM20A, NXPH1, SGCD, MDGA2, ARHGAP15, TBC1D22A, CLIC5, MAD1L1, CALCR, PSCA, PARD3B,
MCTP1, PTPRM, USH2A, SLC8A1, DMRT1, SLC51A, NOTCH4, LINC01621, KCNJ3, FRMD5, APOM, ABCC1, BAZ2B, LRFN2, FGF12, PDE4D, HMGB4, LDB2, RBM39, ZFAND4, APBA2, MLPH, MACROD2, PKHD1, CFAP61,
GALNTL6, SMAD6, ITGB2, DCLK1, RELN, SORCS1, TACC3, LOC146513, SBF2, USP10, KLHL32, CPS1, CCDC174, EMBP1, MRPS17, WHRN, LPP, MLLT10, LAMA2, MEMO1, ASPA, HSD17B12, RAD51B, JMJD1C, RPS6KA2,
PLD5, CADM2, HDAC4, BARD1, JAZF1, SRD5A3, PTPRO, UMODL1, SLIT1, TIPARP, TP53BP1, NRXN3, SUPT3H, CDKAL1, MARCHF1, PLA2G4C, MAP2, ARFGEF1, GALNT1, AKNAD1, NBEA, HS3ST4, MAP1A, DGKI, PAQR5,
AGBL1, KIAA1328, SPMIP2, NBAS, TOX, SASH1, EEF1D, INTS9, SLIT3, NT5C3B, GRM7, CDH23, FAM13A, ALLC, ANKFN1, TPK1, CHD9, ADAMTSL3, PXDNL, ZNF385D, CYP2C8, DSCAM, LUZP2, NMRAL1, ROBO2,
SLC9A9, IRAK3, TRIP13, NELL1, UIMC1, ENTREP2, USP45, CELSR1, CACHD1, KAT2B, PAX2, SLX9, NAA25, LHPP, ALPK3, GRIN2B, DEUP1, SDHAF3, ADARB2, HECTD4, SMARCB1, LINC00189, NDUFV3, POLR1HASP, VTI1A,
GALNT18, ARHGEF10, ITPR1, LINC00540, ARMC8, MAGI2, PIGU, LSP1, ZNF652, PPA2, RUNX1, SLC4A7, CHEK2, SCARB1, SEZ6L, EIF3E, C6orf89, ASS1, FBLN1, TFEC, NGEF, OGFRL1, FRMD8, CA11, GPR161,
DDC, IQGAP2, LINC00578, MACROD1, LIMCH1, GBA3, DOP1A, KIF13B, CARD8, PCSK6, MYNN, TMEM128, PDLIM5, MTHFR, SCHIP1, SERPINB11, GARIN1B, LOC339862, ABCC11, DTNB, IQSEC3, PYGM, ERCC3, RAB23, MTAP,
MUC6, CNBD1, ATP6V1E1, LOC728755, UBE2W, IQCJ, KCNB1, ELOVL6, MAN1B1, CDH4, SHROOM3, PRKAA1, BBS2, CTNNA2, TMEM165, LYN, SAMD3, FAM111B, PDZRN3, MICOS10-NBL1, DCAF4, FAM163A, NUP160, SPTBN1, LRP5L,
KMO, SCN3A, CSPP1, MAN2B2, PADI3, CFAP299, CD38, FGF6, PELP1, SNAP25, OSBPL1A, ABCC5, FRMD6, SGK1, SNCA, SEMA3E, CLOCK, TRMT9B, ZMYND15, USP13, CHD2, TTYH1, INSC, LOC100507195, CEP128,
CERS5, GATAD2A, HSP90AA6P, HCG18, CTSH, GATA3, ATF7IP, ALKBH6, TAFA5, MTUS2, NEGR1, SEMA5A, CLIP3, LRMDA, FGGY, CNTN4, SLC22A3, HMGCR, LIN28B, PLPP3, CCDC170, TMEM156, GPA33, MCM3AP, JAKMIP3,
AIFM2, PIP4K2A, ADH1C, SP100, EEFSEC, CHN2, BABAM1, GTSF1, RNF168, CD36, CLRN2, DPH6, MBNL1, FARP2, MRPL23, RABEP1, LSS, C1orf115, RPTOR, EYS, DLGAP1, FMN2, PVT1, PLA2G6, FAS,
GNAI1, NUDT3, PITPNM3, TRAF5, DOCK5, HCRTR2, SHISA9, TMEM222, ODF2L, CLSTN2, GABRB1, AADACL3, PDE3A, BRCA1, RAB5C, GNA12, ARID1A, DIRC3, LOXHD1, LINGO2, TCF19, CCSER1, MROH2A, TNRC6B, MTUS1,
SLC26A3, ADGRB3, FAT4, IFNLR1, ONECUT2, MGAT3, PIEZO2, TTC7A, NTNG1, NR5A2, SNTG1, DGKB, ANKRD44, WRN, ABCG8, NRG1, ABCC6, UROS, ALDH7A1, MTSS1, SH2D4B, PRKCB, NAALADL2, RBFOX3, RTEL1,
GRID1, ARHGEF19, PADI6, KIF26B, GCKR, POLR1H, PDCL2, RAI14, SLC7A8, RAB31, PSORS1C1, MDM4, FLJ45872, GALNT10, FBXO11, GPR149, UBASH3B, APAF1, IKBIP, NKAIN2, DCTN5, COL18A1, SGCZ, WHR1, CFB,
RGS7, TTC21A, DBH, DERA, ADCY2, ZNF607, ABCA8, SOX6, MECOM, FUT8, ZFYVE1, ATXN2L, SMG6, SLC2A5, COL5A3, LHFPL6, POU2AF3, RARS1, TCF3, ANKLE1, ABCF1, PIGF, ENTPD1, VRK3, SPRYD4,
MAP1LC3B2, PACSIN2, ASIC2, ZMIZ1, KCNIP4, PPP1R18, CPM, COL25A1, AGBL4, LILRB4, GTF2H1, DELEC1, SPAG16, NAV2, ARHGAP35, HS6ST3, EHBP1, VIT, LNX1, NID1, CAMTA1, TCN2, TSEN2, CWF19L1, CDH12,
CRHR1, TPMT, BPTF, P4HA3, WNK1, RNF39, PDE1A, TMEM129, ZNF207, FAM41C, BACH2, ACAD10, OPRD1, GAK, AKAP13, MAP3K5, TMEM87A, RSU1, ZC3HAV1, ITPR3, ARHGEF15, UNC5C, TRPM1, LRRC4C, SMARCA2,
MICAL3, SMG1, HEATR3, CTBP2, SEC16A, TMC3, TRMT2A, IL7R, SLC52A3, ATG10, GALNT13, TTK, RORA, DNAH17, RIN3, HCG9, CMAHP, KLKP1, ZNF230, PRKD1, PIEZO1, CENPQ, CCHCR1, PALS1, POC1B,
ALDH1L2, POLR1A, CDYL2, LOC339975, ERAP1, METTL2A, SPINT1, TSPAN15, BSG, KIF24, ABCA7, PRIM1, BRSK1, SLC45A3, TOX3, PDE11A, IGFLR1, KCNN3, ROBO1, VARS2, PLK3, RNF144B, DNAH6, CASZ1, LMO1,
VASP, GARIN2, SLC39A11, PHLDB1, ZNF804B, LOC400794, CDK8, UNC13C, IL33R, ADGRV1, SMAD3, FAM216A, MRTFA, ABCC3, LMTK2, MAP4K4, SUSD5, SLC6A3, PRICKLE1, NOL8, KIF1B, KIAA1671, KIRREL3, KCNIP1, CAPSL,
DSE, P3H2, SKAP1, TOGARAM1, CRTC1, TAMM41, RANGAP1, COL1A1, HLA-DRA, RGS6, RERG, RHD, RBM6, SDK1, CLCN6, ITGAM, SGMS1, BNC2, RASGRF2, ACAP1, RGS17, SECTM1, TMEM248, ZBTB7C, MYLK,
SCFD2, UBAP2L, CENPP, ZNF407, MRPL52, POLR1D, EIF2B3, MUCL3, KCNQ1, ADGRA3, RNF43, TAPBPL, EIF2S1, RCHY1, PELI2, GFRA1, CFAP43, CASP8, DENND4B, PTPRS, PTPRK, CACNA1I, QRSL1, PTCH2, GRB10,
HELZ2, PDZD2, MICAL2, MTMR3, SYK, GRIA4, BRD1, TNIK, PRKD2, GSTM3, USF1, PTPRG, NMRAL2P, COL19A1, AP1S3, CLASP2, ARHGEF3, EHD4, RHPN2, BAG6, KCNE4, OSBPL5, GATAD2B, MIS18BP1, ZFPM2,
LHFPL3, ECM2, SLC39A1, ALDH9A1, CALD1, AKAP7, MSH3, TTC3, EGR2, USP6, KANK1, EIF2AK1, WDR72, IRF8, PYGL, ATF6, DMPK, PTPRT, ADCY10, VIRMA, SLC45A2, DMD, EEF1G, MRPL47, GJA3,
ST6GALNAC3, FBLN5, HNF1A, ZNF559, EPB41L2, ZFYVE19, TMEM183A, SPIDR, SCLT1, SEZ6, MYO3B, APOBEC3B, ERN2, RHBDL2, LINC00687, DSCAML1, RANBP1, RAD21, MGMT, FCRL5, CDH1, SAXO5, PPM1E, CTNND2, IQCB1,
BCAT2, ROR1, GRM5, ABCF2, FADS1, CPEB4, YIPF7, SMYD3, ACLY, NCAPD2, SORBS1, DBNDD1, KCNMB2, IL1RAP, SPRYD7, APOC1, LIN52, UQCC5, VWDE, SLC44A5, SMARCAD1, SPTLC2, KDM4D, SURF4, KCNMA1,
ZGPAT, ADAM29, CDKN2A, LEPR, PRPF6, OCA2, TAX1BP1, TCF7L2, PSD3, TNNI3K, SKIC2, ARHGDIB, SLCO3A1, JARID2, MORF4L1, AFAP1, PARD3, LINC00469, KHNYN, ZNF215, N4BP2, KSR2, CBX7, TBXAS1, TYW1,
RNF146, FBXW8, CSMD3, MYH7B, PRH1-PRR4, NDUFAF2, THSD4, FOXE1, EMC8, AGAP1, PLCB1, PLOD3, SNX29, SYNPR, RIT2, ERGIC1, RNF32, SLC25A16, ATM, UST, DNHD1, SPG7, EPAS1, AUTS2, ABHD12,
NSF, NFIA, THSD7A, LRGUK, ZNF483, XPO7, CNPY4, UTP18, CCDC63, CFAP54, CEP89, FNDC3B, RALYL, PKHD1L1, XBP1, SEMA5B, CALHM2, PDCD11, FANCA, ALAD, CDKN2B, ELL, TMC1, SEC31A, GPC6,
PEX14, MEIOB, EIF4E2, OSBPL3, COL24A1, BAALC, KLHL23, ABLIM1, DOCK2, AKAP6, UTRN, SSR1, FRY, TRIM31, ASH2L, GEMIN4, TLCD3A, C21orf91-OT1, STYXL1, EFCAB11, CHRM2, APTX, GRID2, RNASET2, LOC100507065,
MMP16, GLB1L3, MB21D2, FLOT1, ADAMTS9, KLHDC8B, ZFP57, MAST4, FERMT2, EBF1, TLK1, RGL3, IGF1R, SPOCK1, LOC100129636, PM20D2, BAIAP2L1, CDCA7L, EGFLAM, HSPBAP1, EBI3, CA10, MYO1D, WDR35, C6orf15,
EEF1AKMT3, UBXN4, CENATAC, PPFIBP1, EBF2, UCK2, TNXB, RPA2, ETV6, HIVEP3, ZNF117, ADH4, HLA-DQB1, HAGLR, CLYBL, FGD5, PLGRKT, PTPN1, DNAAF9, CREB3L2, FCRL6, TTI2, MEI1, LRRC31, CCDC88C,
ADTRP, MAP3K21, SLC7A7, RALY, CDH8, TNFRSF19, GABARAPL2, TESK2, CHI3L1, RXRG, ABHD10, KDM1A, KDM4C, CETP, NALF1, PCNP, DEPDC5, ZFHX4, NTN1, NPAS3, ZNF148, DCT, ANTXR1, PRKAA2, MUC1,
CEP350, BCAS3, CRACD, HTR4, BIRC5, PPP2R2B, ADAMTS12, BACH1, PAX9, SKOR2, STXBP4, CACNB4, RGS5, SH2D3A, MAP3K1, ACTN4, BPIFA3, STAB2, CLINT1, RAB3C, OR12D3, NLGN1, SP4, TSC22D2, MYO16,
ADARB1, CGGBP1, DOCK9, FER1L4, RHOQ, SIDT1, POLG, MICA, ITGA9, TRERF1, PREX2, PES1, PSORS1C2, GALNT14, SLX4, TMCC1, ACTN1, DNER, AFM, TRA2A, SLC25A24, CARMIL1, ABCC2, BDNF-AS, BRIP1,
SLC9C2, BBX, NSD1, SMOC1, CLDN11, CDKL1, CACNA1A, ANKRD11, TUSC3, PTPRR, TLL1, LOC284837, DYRK1A, TYMS, C4orf33, CELSR2, IL16, MYH11, TIAM1, MTX3, SOCS5, ACTA2, CDK14, ANKAR, ADGRF2P,
NEBL, PRCP, ZBTB25, FIG4, SEMA3C, SLCO1A2, KLB, GABBR1, PLCG2, RUNX2, AK5, MRPL14, DISC1, PYY, MAP3K7CL, SRRM4, SAR1A, TGFBR2, NDUFAB1, EML6, USP6NL, CSMD2, EXT1, ATG2B, LINC00336,
EXOSC7, FNDC4, SLC44A4, RFX6, PLEKHG4B, GIPC2, INTS2, PAK5, VAV1, DGKH, TEP1, CMBL, POU2AF2, ZFAT, ZNF423, SSBP3, AGR2, AOX1, VWA3B, PLXDC2, FAT3, BCL2, PLCXD2, UEVLD, CPNE7,
LOC646938, CALN1, FMN1, UBASH3A, LRRC69, NCOA3, NTMT2, CTDSPL, BET1L, SLC25A21, CFTR, ATG2A, SYCE3, TSPAN10, UGT1A10, PBX2, MYO10, SLFN5, ODAD2, RFWD3, PGBD1, SLC35D4, FGF10, DRD2, GRM4,
TRAFD1, RSPO2, BRAP, CPNE5, MOV10L1, LAMB1, ARHGAP26, ADGRL2, C1QTNF3-AMACR, STAM2, TTN, MEOX2, FADS2, SYCP2L, PATJ, OSTF1, UBAC2, NMNAT1, HAPLN1, HEG1, FCRLB, WDR41, FGD6, DOCK10, LOC100507616,
ABHD8, CD69, NUP210, LRRC23, PIGN, ADGRD2, B3GAT1, EXOC2, LOC100287010, CPEB1, ZNF333, SLC38A10, KPNA3, KDELR3, SLC6A17, PTPN2, HSF2BP, DOCK7, LOC284294, PRDM15, CEP72, DCPS, AHI1-DT, C1orf21, HMGXB3,
TARBP1, UBA6, TMF1, RNF14, CAMKMT, PDE4B, TSGA10, SLC22A17, ALK, NCOA6, UFSP2, ABCC8, LOC100133286, HACE1, B4GALT1, FLYWCH1, SLC14A2, KLF12, DCHS2, NMT2, ARHGAP10, PEX5L, EAF2, FAM107B, BCL2L12,
AMPD3, FBN1, ABLIM2, VWF, TAP2, FRYL, M6PR, CRIM1, BMP5, KALRN, PALLD, SYT6, ATP2A1, LMBRD2, ASCC2, MYRF, FLNC, SH2B1, GALNT17, ZNF827, TTC29, NUAK2, PRKCA, GPANK1, CTSS,
SLC38A9, CIITA, BANP, EGFL8, ZMAT4, MAML2, NPFFR1, TBC1D10A, CHST3, ARHGEF5, EPS8L2, GNPTAB, DDX10, PEBP4, GSDMB, ITIH1, CDC123, RAB2A, SPATA33, SLC14A1, CCND1, HCN1, S100B, CPSF2, STAT4,
BBS12, ERC1, CNDP2, SPARCL1, SGPP2, TDRD3, CCDC85A, CHTOP, OPCML, SEC61A2, ARMS2, ANO3, ABHD16A, AHRR, SLC22A16, DEF8, BRWD1, CRCP, RASAL1, TMPRSS11D, RGS3, RAD51, CASR, CIT, ANO2,
LOC645177, BLK, TMCO4, PEAK1, MGAT5, MAPK4, TBCA, TSPAN11, ABR, ULK4, CENPE, LAMA5, CMKLR1, SHROOM2, CLIP2, SREBF2, AGA, PLEKHA4, ITGA2, XAB2, CRTAM, ZFP91, TRMT10C, AAA1, P2RX7,
TCP11L1, ASB3, ZNF767P, NRDC, SLC7A2, GYS2, IL1RN, CACNA1E, ALDH3A2, PLEKHM1, LY86-AS1, SNED1, EIPR1, TAF1B, EXOC1, TEX14, FAM151A, ADAMTS17, RYR3, ANKIB1, FOXRED1, MN1, TTLL5, EGF, PPA1,
TAFA1, SGCG, KHDRBS2, ZNF501, ZNF10, KCNJ6, CUL5, DAB2, LEF1, POLD3, LDLRAD4, ATP8B1, CLRN1-AS1, TMEM255B, HSPA1B, GFM1, AFG3L1P, DNAH12, NTF3, PCDH7, YES1, GPR158, BFSP1, PRMT8, EML1,
TRIM8, SLC22A23, MANBA, BBOX1, PCNX1, RALB, ZNF577, PAK6, CHST14, SCLY, TMTC4, CTNNA3, NMNAT2, TANC1, SNF8, TMTC2, DAG1, CHMP4C, AMPH, CDA, C6orf52, PBX1, FHOD3, FBXL7, FYB2,
MUTYH, DPF3, TNC, EXO1, DDX18, USP34, HCG23, LGR4, ZNF132, FAM178B, NLRP11, FLACC1, KMT5B, CCDC3, ATP2A3, CCT5, RYR1, ATE1, ZNF385B, PAG1, ZNF471, NHS, BARX1, CYP39A1, PPEF1,
YJU2B, USHBP1, TCF12, LOC100507002, ATF2, COL23A1, SHISA6, CNTNAP4, HTR1F, ZNF146, MAP4K1, LY6G6C, KAZN, GUCY1A2, SPINT2, LOC100287329, NR2F6, SCAI, USP48, IL26, ARSB, CAMTA2, NANP, POLR1E, PLA2G4A,
FLVCR2, FRK, IRAK2, NLRP2, P2RY2, CHID1, GOSR2, ANK2, PDSS2, RACK1, MBOAT1, SBF1, ESR1, C12orf60, C19orf12, SPON1, ACP6, LRRC34, MMP14, TPO, HORMAD2, ZBTB20, LINC00486, GPM6A, ABCA11P,
PTGR1, DNAAF10, C9orf43, HMCN2, NCOR2, NME4, UBR3, CD5L, STK4, SMARCA5, VSTM2L, KCNK5, C8A, FRRS1L, TAF3, DNAH14, MCOLN2, GPER1, MX2, EMID1, CCDC25, TREML2, FAM221A, TASOR, THSD7B,
ACSL3, TP53BP2, TCP11L2, MYOCD, SPATC1, UBR1, CD80, TENM2, SUN1, MSRA, ZC3H3, ZNF668, NPC1L1, GNAL, MID2, HMOX2, MAP3K3, ABCA12, RAB10, F13A1, TBC1D15, COL5A1, SYN3, FLNB, CATSPERD,
FMNL2, COL11A2, MTCH2, GLI2, KIAA0825, KCNQ2, FCRL1, MEGF11, GPC5, RNF181, CSNK1A1, LAMA1, APBB2, NGFR, TIMCC, RAB4B, PDE1C, DLGAP2, OR51B5, ACACA, SLC2A9, PCDHGC4, BCR, NDUFA3, VPS13D,
ALKBH8, DNAH9, FARS2, ZDHHC21, GPLD1, CAMK4, BTNL8, MED13, GPR180, C11orf21, RCC2, ABL1, RBPJ, NPFFR2, SULF1, PPME1, MTERF4, GAB2, LRRIQ4, TNFRSF13B, ARMC2, ETFRF1, MYCBP2, SHANK2, CLMP,
ATP10B, CEMIP, SIM1, ZBTB16, DAPP1, YAF2, RMP64, SND1, NPAS2, NDUFS8, RIC1, SYT17, CRYBG1, NFKBIL1, TANGO2, RAD21L1, TBCD, GCNT2, NOS2, TXNRD2, HPGDS, KLK2, DENND1A, IL13, MAN2A1,
UBE2D3, EGLN2, HPF1, ICAM5, BEGAIN, LGR6, TRIM66, USP3, PHYH, PIGB, PODXL, NOC3L, NELFE, PLCXD3, ATF5, ARHGAP24, SMPD3, NUP210L, DDX60L, LINC00320, CHRNB3, TNFSF11, TUT7, SPINK8, ZNF3,
STAB1, NCKAP5, PCNX2, TAF1C, WDFY2, GRIN2A, EBF3, QPCT, OTOF, LARGE1, NFKBIZ, COL22A1, UQCRB, BDNF, VWA7, ATF3, NPHS2, SCAMP1, MIR99AHG, PITX1, DCLRE1B, ZBTB38, ZEB2, XXYLT1, NR4A3,
ZER1, MRPL36, TRPC7, FYN, TBC1D7, TRIM34, NLRP14, RNF212, RCBTB1, MIGA2, PHACTR1, MUSK, MRPS28, MAGED1, ARSJ, EIF4E3, SLC35F3, GNL2, TG, MYLK-AS1, PRKAG2, TOX2, PTGIS, UBE2E2, PNPLA3,
SHANK3, PSMA2, CNST, DNAAF1, RMDN3, C1orf162, HS6ST2, RSPRY1, USP49, METAP1D, PPARA, OSBPL9, OTOL1, CHST9, MIR3667HG, IL17F, SLC25A44, GRHL1, L3HYPDH, TRIQK, INKA2, GUCY2C, RECQL, LIMK2, IL17RD,
TRIM54, ZNF304, WFDC8, DNM1, RESF1, FBXO45, CPT1A, DNAH1, FHIP2B, TRIM71, RECK, ANXA5, TET2, SLC39A6, ABAT, NEK9, EIF4G3, LOC100630923, BTBD8, ATP8A2, SVEP1, RCOR3, RBMS2, KCNK10, ART3

Set: disease of cellular proliferation
A disease that is characterized by abnormally rapid cell division. (Human Disease Ontology, DOID_14566)
Link: http://jjwanglab.org/gwasdb/gwasdb2/gwasdb2/go_trait/DOID:14566
